PMC10363146-41598 2023 38681 MOESM1 ESM.pdf-339-ERF ERF
Homo sapiens, Enrichr library Rummagene transcription factors

Study: PMC10363146
Set type: gene sets mined from supplementary tables of open-access papers
Resource: https://rummagene.com/

Genes (29):
- AADACL4 (arylacetamide deacetylase like 4)
- ARHGAP27 (Rho GTPase activating protein 27)
- BCL2A1 (BCL2 related protein A1)
- CAMK4 (calcium/calmodulin dependent protein kinase IV)
- CD83 (CD83 molecule)
- CEMIP2 (cell migration inducing hyaluronidase 2)
- CH25H (cholesterol 25-hydroxylase)
- CNOT9 (CCR4-NOT transcription complex subunit 9)
- CSF3 (colony stimulating factor 3)
- FHL2 (four and a half LIM domains 2)
- GLT1D1 (glycosyltransferase 1 domain containing 1)
- HCK (HCK proto-oncogene, Src family tyrosine kinase)
- IL10 (interleukin 10)
- IL13RA2 (interleukin 13 receptor subunit alpha 2)
- ITGA5 (integrin subunit alpha 5)
- KIF3C (kinesin family member 3C)
- MB21D2 (Mab-21 domain containing 2)
- MMP8 (matrix metallopeptidase 8)
- RRAD (RRAD, Ras related glycolysis inhibitor and calcium channel regulator)
- SELL (selectin L)
- SGK1 (serum/glucocorticoid regulated kinase 1)
- SSH1 (slingshot protein phosphatase 1)
- TMPRSS4 (transmembrane serine protease 4)
- TNFRSF10A (TNF receptor superfamily member 10a)
- TNFRSF10B (TNF receptor superfamily member 10b)
- TNFRSF10C (TNF receptor superfamily member 10c)
- TNFRSF10D (TNF receptor superfamily member 10d)
- WWTR1 (WW domain containing transcription regulator 1)
- ZNFX1 (zinc finger NFX1-type containing 1)
